# GO0007422 peripheral nervous system development

Organism: Rattus norvegicus
Source: miEAA, miRWalk GO mature

microRNAs (2):
- rno-miR-29a-3p
- rno-miR-9a-5p
